CTNNA2 (Homo sapiens): relations recorded in MSigDB transcription factor motif sets

CTNNA2 has its expression controlled by GFI1; LEF1; MYB.